PROX2 (prospero homeobox 2)
Homo sapiens, ChEA3 tissue library, heart

Content: genes co-expressed with the factor in samples of this tissue

Co-expressed genes (300):
TEX35, CAPS2, TPH2, HYCC2, DYNAP, SYNJ2BP, ZNF529, AP000769.1, RP11-646I6.3, NXNL2, CECR7, RP11-568K15.1, EFCAB3, BCLAF3, SULT1C5P, IGFL4, CREB1, MCPH1, SIGLEC8, SMIM8, PUS7L, MMAA, ZNF717, BMS1P1, ARK2N,
RP11-226E21.4, TPRXL, SPATA17, CTD-2554C21.2, ADAM32, HTRA4, DNAI4, RAB11FIP2, PFN1P2, DTWD1, PHB1P12, HSD17B2, KCNB1, NPAP1, HLA-L, EFCAB5, SCART1, RP11-453N18.1, ZRANB1, PRKG1, ZNF442, CARINH, STX17, TRAPPC3L, POLR1HASP,
ZNF470, FBXO25, ATOSA, RP5-1021I20.4, RRN3P1, RDH16, POLK, CCDC148, AKAP13, INO80D, PEX1, ZNF812P, MOSMO, KIAA2012, CA5B, PRR4, TTC34, FAM186A, GUSBP9, KIF27, RP11-504P24.3, DPY19L2P2, MTERF1, ZNF546, ADCY10P1,
CCDC171, ANKRD20A3P, RBM48, DISC1, GTF2IP7, GPATCH2L, SUGT1, PTEN, LMLN, ANKRD20A8P, ZNF736, CDC14A, CPN2, TAC4, SNX18P3, FAM47E, ZNF154, SYT16, STXBP4, DET1, ROCK1, CATSPERB, TNR, CERS6, SRGAP3,
CFAP44, RP11-252A24.2, CC2D2B, MUC20, USP3, VDAC1P8, RP11-153M7.3, EEF1DP3, ZNF19, WDR89, NAALADL2, CTD-2666L21.2, SLC35F4, RP4-631H13.6, GANC, EFHC1, SCN1A, FAM151B, RP11-308D16.2, CTD-2026D20.3, SSTR2, USH2A, CALM1, KCNJ13, HNRNPCP7,
RP5-966M1.7, C12orf60, TAOK1, HYDIN, CSNK1A1, TULP4, SLC13A4, LDHAL6FP, MTO1, CYP2C9, RP11-345P4.6, IFT38, ANO5, RP11-1023L17.1, ZNF518A, RP3-354N19.3, INSL6, UBE2Q2P2, ESR2, AC156455.2, CD38, CUL5, TTC3P1, CTB-20D2.1, KAT6B,
AC000367.1, CHRNA2, ZNF37BP, GK, LONP2, AC073410.1, JRK, RPSAP36, OSGEPL1, RRN3P3, PTPN22, ANKRD20A4P, PARG, BX004987.1, SHQ1, KRT18P61, ZNF718, MCTP2, ZNF225, IYD, ZNF573, ZNF490, NUDT3, FAR2, FSTL4,
TPTEP1, SLC25A51, SUZ12P1, SLC25A53, KRT18P31, RP11-1081M5.3, RP11-511H9.3, CFL1P1, CATSPER2, SDHAP1, SCN3A, CHL1, CYP46A1, FOXN3, KLRG1, TPTE2P2, FGF14, INSL4, CYP4F11, TTC21B, CLEC3A, CCT6A3P, PLGLB1, ZNF549, RPL23AP32,
CSPG4P10, ZNF44, AC002429.5, CHMP1B2P, NBPF1, RP4-533D7.3, FCRL3, STXBP5, NOL10, RP11-381O7.3, RP11-815J4.6, LRRC58, ZNF536, CICP14, NBPF12, ERVMER34-1, PLEKHS1, SUMO2P8, MFAP3, FAM135B, FAM153B, SETMAR, AC006116.20, SMG1P1, AC007040.11,
HAPSTR1, RP11-507M3.1, MUC21, SYNM, SPAAR, DNM1P46, ZNF559-ZNF177, TMF1, TTN, FER1L5, LRRC8B, NRP1, PARGP1, RP11-15B24.5, ZNF37A, THUMPD3, ABO, SHISAL2A, LRRC77P, ZFAT, KRIT1, ZNF829, DLEU1, BMS1P2, GSTO2,
RP11-18B3.2, LINC00680, ACVR2A, BRI3BP, LRRC37B, TRAF3IP3, ANKRD18EP, ITPRIPL2, CTB-75G16.1, DDHD1, SMG1P6, CASP8AP2, RSU1P3, CCDC39, TMEM144, SLC71A3P, RP11-113D6.10, SZT2, BP-21264C1.1, NUGGC, NFATC3, KIF6, EHHADH, ZNF80, RP11-295P9.13,
GOLGA2P11, AP4B1, RP11-9J18.1, SLC30A5, SENP8, LHFPL5, KLRK1, OR2C3, UBE2Q2P1, PCGF3, RP1-274L7.4, LRRC37A17P, STARD13, CFAP70, RP11-1305N21.3, RCAN3, CCDC200, ZNF793, SPECC1L-ADORA2A, WWOX, CSNK1G1, LASP1NB, MTHFD1P1, CIBAR1, CSPG4P11
